Organism: Homo sapiens
Source: Harmonizome dataset GeneSigDB Published Gene Signatures
Set type: PubMedID
Association: gene-PubMedID associations by PubMedID of publication reporting gene signature
Measurement: association by data aggregation

Genes (10):
- BIRC2 (baculoviral IAP repeat containing 2)
- MAP2K1 (mitogen-activated protein kinase kinase 1)
- GRB2 (growth factor receptor bound protein 2)
- RB1 (RB transcriptional corepressor 1)
- TRAF5 (TNF receptor associated factor 5)
- CDKN1B (cyclin dependent kinase inhibitor 1B)
- IRF1 (interferon regulatory factor 1)
- CFLAR (CASP8 and FADD like apoptosis regulator)
- RIPK1 (receptor interacting serine/threonine kinase 1)
- JUN (Jun proto-oncogene, AP-1 transcription factor subunit)

Gene set: 16277667-SuppTable1a
Study: PMID:16277667
Link: http://genesigdb.org/genesigdb/signaturedetail.jsp?signatureId=16277667-SuppTable1a
